NRK (Nik related kinase)
Homo sapiens, KEA3, NetworKIN library

Content: substrates predicted by NetworKIN

Predicted substrates (21):
MAP2K7, MAP3K1, PKN2, FLT1, MAP3K11, TRAF2, ABLIM1, MTAP, BRAF, DNM1, TNIK, MAVS, TNFRSF1A, NMNAT1, EGFR, SEPTIN7, KIRREL1, SEPTIN6, CFL1, ARHGEF7, PRKCD
